Organism: Homo sapiens
Source: Harmonizome dataset GO Biological Process Annotations 2023
Set type: biological process
Association: gene-biological process associations from curated gene annotations
Measurement: association by literature curation

Genes (7):
TTN, CSRP3, CTNNB1, TCAP, PTK2, CDH2, CAV3

Set: detection of muscle stretch
The series of events by which a muscle stretch stimulus is received by a cell and converted into a molecular signal. (Gene Ontology, GO_0035995)
Link: http://amigo.geneontology.org/amigo/term/GO_0035995
